Organism: Canis lupus familiaris
Source: Gene Ontology annotations
Aspect: biological process
Evidence codes: IEA electronic annotation

Genes annotated directly (1):
- MPI (mannose phosphate isomerase): involved in, IEA

GO term: mannose to fructose-6-phosphate catabolic process
The chemical reactions and pathways in which mannose, the aldohexose manno-hexose, is converted to fructose-6-phosphate.
Identifier: GO:0061611
Synonyms: mannose metabolism to fructose-6-phosphate
Parent terms: is a fructose 6-phosphate metabolic process; is a mannose catabolic process
